Organism: Homo sapiens
Source: Enrichr library Reactome 2022
Set type: genes taking part in a curated pathway
Resource: https://reactome.org/download-data

Genes (18):
- NRAS (NRAS proto-oncogene, GTPase)
- STAT5B (signal transducer and activator of transcription 5B)
- MYO18A (myosin XVIIIA)
- STAT5A (signal transducer and activator of transcription 5A)
- PIK3R1 (phosphoinositide-3-kinase regulatory subunit 1)
- SOS1 (SOS Ras/Rac guanine nucleotide exchange factor 1)
- GRB2 (growth factor receptor bound protein 2)
- ETV6 (ETS variant transcription factor 6)
- SPTBN1 (spectrin beta, non-erythrocytic 1)
- ZMYM2 (zinc finger MYM-type containing 2)
- PIK3CA (phosphatidylinositol-4,5-bisphosphate 3-kinase catalytic subunit alpha)
- GOLGB1 (golgin B1)
- GAB2 (GRB2 associated binding protein 2)
- CDKN1A (cyclin dependent kinase inhibitor 1A)
- TRIP11 (thyroid hormone receptor interactor 11)
- NOX4 (NADPH oxidase 4)
- HRAS (HRas proto-oncogene, GTPase)
- LONP1 (lon peptidase 1, mitochondrial)

Gene list: Signaling By FLT3 Fusion Proteins R-HSA-9703465
